GO term: positive regulation of interleukin-1 alpha production
Species: Rattus norvegicus
Database: Gene Ontology annotations
Description: Any process that activates or increases the frequency, rate, or extent of interleukin-1 alpha production.
Identifier: GO:0032730
Synonyms: positive regulation of IL-1 alpha production; up regulation of interleukin-1 alpha production; up-regulation of interleukin-1 alpha production; upregulation of interleukin-1 alpha production
Parent terms: is a regulation of interleukin-1 alpha production; is a positive regulation of interleukin-1 production
Regulates: positively regulates interleukin-1 alpha production
Aspect: biological process
Evidence codes: IDA direct assay; IEA electronic annotation; ISO sequence orthology

Genes annotated directly (9):
- Panx1 (Pannexin 1): acts upstream of or within, ISO
- Isl1 (ISL LIM homeobox 1): involved in, IEA; ISO
- P2rx7 (purinergic receptor P2X 7): acts upstream of or within, ISO
- Casp1 (caspase 1): acts upstream of or within, ISO
- Ccl20 (C-C motif chemokine ligand 20): involved in, IDA PMID:19428685
- Nlrp10 (NLR family, pyrin domain containing 10): involved in, ISO
- S100a13 (S100 calcium binding protein A13): involved in, ISO
- Calca (calcitonin-related polypeptide alpha): involved in, ISO
- Il16 (interleukin 16): involved in, IEA; ISO
